Gene set: Abnormal Circulating Phosphate Level MP:0001565
Species: Mus musculus
Database: Enrichr library MGI Mammalian Phenotype Level 4 2024
Set type: genes associated with a phenotype
Resource: http://www.informatics.jax.org/

Genes (9):
- Txndc2 (thioredoxin domain containing 2 (spermatozoa))
- Gprc6a (G protein-coupled receptor, family C, group 6, member A)
- Tnr (tenascin R)
- Pth1r (parathyroid hormone 1 receptor)
- Stx7 (syntaxin 7)
- Fgf23 (fibroblast growth factor 23)
- Enpp1 (ectonucleotide pyrophosphatase/phosphodiesterase 1)
- Trf (transferrin)
- Lcmt1 (leucine carboxyl methyltransferase 1)
